Organism: Mus musculus
Source: Gene Ontology annotations
Aspect: cellular component
Evidence codes: IBA biological aspect of ancestor; IDA direct assay; IEA electronic annotation; ISO sequence orthology

Genes annotated directly (12):
- Clmn (calmin): part of, IBA
- Irag2 (inositol 1,4,5-triphosphate receptor associated 2): part of, ISO
- Kash5 (KASH domain containing 5): part of, IDA PMID:24062341; IEA; IBA; ISO
- Spag4 (sperm associated antigen 4): part of, IBA
- Sun1 (Sad1 and UNC84 domain containing 1): part of, IBA; IEA; ISO
- Sun2 (Sad1 and UNC84 domain containing 2): part of, IBA; IEA; ISO
- Sun3 (Sad1 and UNC84 domain containing 3): part of, IDA PMID:20711465; IBA
- Sun5 (Sad1 and UNC84 domain containing 5): part of, IBA
- Syne1 (spectrin repeat containing, nuclear envelope 1): part of, ISO
- Syne2 (spectrin repeat containing, nuclear envelope 2): part of, ISO
- Syne3 (spectrin repeat containing, nuclear envelope family member 3): part of, IDA PMID:20711465; IBA; IEA; ISO
- Syne4 (spectrin repeat containing, nuclear envelope family member 4): part of, IEA; IBA; ISO

GO term: meiotic nuclear membrane microtubule tethering complex
A nuclear membrane protein complex which connects the nuclear outer and inner membranes together, and links links the nuclear lumen to cytoplasmic microtubules during meiosis.
Identifier: GO:0034993
Synonyms: LINC complex; LInker of Nucleoskeleton and Cytoskeleton complex; SUN-KASH complex
Parent terms: is a nuclear membrane microtubule tethering complex; part of microtubule organizing center attachment site
